Relations of Homo sapiens FOXP3 in MSigDB transcription factor motif sets, through Pathway Commons

FOXP3 has its expression controlled by CBFA2T2; CBFA2T3; CEBPA; CEBPB; FOXO4; GATA1; PAX4; PITX2; RUNX1 [PMID 19800266]; SREBF1; SRF; STAT5A [PMID 16645171, 17182565]; ZEB1; ZNF384.